# REACTOME_SLC_MEDIATED_TRANSPORT_OF_ORGANIC_CATIONS

Organism: Homo sapiens
Source: MSigDB 2026.2.Hs, Reactome pathways

SLC-mediated transport of organic cations

Members (15):
RSC1A1, RUNX1, SLC14A1, SLC14A2, SLC22A1, SLC22A15, SLC22A16, SLC22A2, SLC22A3, SLC22A4, SLC22A5, SLC25A26, SLC47A1, SLC47A2, SLC67A1

Exact source: R-HSA-549127
